protein polymerization
Homo sapiens, miEAA, miRPathDB GO Biological process mature

microRNAs (9):
hsa-miR-429 hsa-miR-21-5p hsa-miR-448 hsa-miR-331-3p hsa-miR-101-3p hsa-miR-200b-3p hsa-miR-337-5p hsa-miR-153-3p hsa-miR-34a-5p
